Organism: Homo sapiens
Source: Enrichr library Rummagene signatures
Set type: gene sets mined from supplementary tables of open-access papers
Resource: https://rummagene.com/

Labelled down (733):
TFRC, GEMIN5, RPL27A, SHMT2, UTP18, PRPS2, SLC39A6, NOP58, DVL1P1, NCBP1, SRM, GLDC, RRM2, PHB2, YIPF5, TLCD3A, RTRAF, DRAP1, RRP1B, SLC35B4, LAP3, UBASH3B, MCU, FAABTP, SFT2D1,
MTAP, MAD2L1, NTSR1, CALM1, INA, NOP14, CMAS, CCT4, GRAMD1A, PPFIBP1, ACTG1, SEC14L1, SLC25A19, BZW1, FKBP8, IDE, GNB4, PRC1, VARS1, XPO5, RRM1, PERP, TUBA1B, NDUFAF3, HNRNPA1,
CABIN1, NBEAL2, DBNDD1, CDT1, ZFAND3, LPIN1, RAVER1, BAG3, SPIN4, SACK1D, ARL2BP, KLHL21, KIF4B, KIF5C, NOP16, TALDO1, STK26, ATP5F1A, NAP1L4, KIF23, VTA1, SLC35B2, TTC27, DPH2, DVL1,
TYMS, HNRNPA1L2, TTC7B, NCAPG, PAICS, OGFRL1, MAPK1, PHLDA1, OTUD6B, ENO1, NUDT19, ARHGDIA, CCNE1, SLC35G2, AIFM2, CASP2, FH, CDC42EP3, STEAP1, GCA, KIF2C, HIF1A, AIP, CYRIB, METTL26,
GNG12, DYNC2H1, DNM1L, NUP62, FANCD2, DLGAP5, TBCEL, INF2, DSG2, SPAG5, KCTD20, SLC35F2, KIF4A, ASPSCR1, FABP5P3, ZFYVE21, NOP10, FECH, PLK1, CDR2L, CPNE8, AP1AR, GORASP1, ARPP19, SF3B4,
MORF4L1, SCARB2, ABITRAM, ARMC6, GTSE1, FBL, EXT1, MAP3K4, VASP, TRA2B, NUB1, GINS3, CAPN1, SUPT6H, ABCD1, CCDC88A, DNAAF5, RERE, TSPYL1, GTF3C6, MAEA, TRIP6, R3HDM1, CCNA2, POLA2,
PROCR, FZR1, CAT, RAB7A, CDCA8, SLC39A8, AMD1, ATP6V0E2, HNRNPA1L3, CD9, FBRSL1, VGF, SF3B3, POLE3, TMEM101, CCT5, CDC20, NIPSNAP3A, DKC1, PSMD8, PIK3CB, NAA25, CCT8, CAPZA1, EIF1AX,
IMPDH2, MPDU1, PPP2R1B, NSD2, XPO7, CHMP1A, PSMD4, SYNGR2, TAF5, SLC39A10, GJC1, ECI2, DUT, TUBA1A, NOP2, TSPYL5, CYCS, POLRMT, DCAF15, ZW10, PTMS, RAN, BRIX1, KIF20A, CKS2,
MAP1B, H2AZ2, TSPYL4, PRR14, TRIP13, EIF4A3, BUD23, DDX46, MT1X, NHP2, B4GALT6, CS, ADD2, CCNB1, JAM3, PYGO1, TNFRSF21, AURKB, SERPINE1, MTMR1, KPNA2, NBR1, BUB1, IPO11, NDUFV1,
WBP2, CEP55, NUP188, AFG3L2, CDC23, TRIM14, ITGB1BP1, DPF1, CDK16, SLC4A7, TM4SF1, PLPPR2, TRIM28, FERMT2, TMEM50A, PKN3, FBXO21, FAR1, MTDH, TEX10, GNPAT, OTUD4, PALM3, POM121, FASTKD4,
HMGB3, TAF9B, PAK4, MCM10, FADS1, HMGB2, MRPL3, TAF6, USP36, SGO2, RTL8C, NLE1, MYO1C, NCAPH, MTCL2, FOSL1, ARHGAP19, RARG, IMP4, SMC4, TIMM22, E2F2, RECQL4, GDI2, FABP5,
ESPL1, ELOVL2, RNGTT, HACD2, ARHGAP29, TTF2, MTPN, PIK3R4, SHISA5, THOC7, TGFB1, HNRNPAB, STK4, SPP1, EIF3D, PSMB6, CAPZB, UBB, E2F4, TSPYL6, MKI67, WDR46, NDC80, ECT2, RB1,
GMNN, ARL2, CPNE3, PPP1R12A, HELLS, CDCA5, ZPR1, RNF19B, KIF22, ACOT7, SGCB, TRPC4AP, IRF2BPL, NUP85, MZT2A, NSFL1C, HMMR, BYSL, BRD3, MINK1, G0S2, SYMPK, SLC25A22, MZT2B, TMEM70,
SLC44A1, EEF2K, ACD, HSP90AA4P, MTHFD1, DDX10, APLP1, LGALS1, DIAPH1, PTGES3, SPC24, HSPD1, PM20D2, SEC22C, UNG, TOMM20, UQCRC1, DDX21, ARPC5, SLC5A6, GPN1, MAPK8IP2, LRP12, HNRNPR, TXN,
RAI14, PRR11, HPRT1, OSTF1, NUP155, ALDOA, SKA1, PBX3, PTGR3, RAB35, POM121B, HEATR1, RSPRY1, DISP2, ZWINT, ANLN, C2CD5, RAP1GAP2, DAXX, FARSA, UCHL1, PFKP, USP13, SLC25A40, ESD,
SKAP2, POLG, CARNMT1, TARDBP, NIPSNAP3B, RARS1, STRN, ANP32E, CAPZA2, EXOSC2, KCTD15, BRCA1, LRP11, MYO5A, TMEM245, FN3KRP, CCNDBP1, VBP1, NAP1L1, RANBP1, CDK2, WDR36, AK4, RCC2, VDAC3,
MECR, NFYC, PSMD14, OXSR1, FAM120A, NCLN, GSKIP, LAS1L, RBBP7, BUB1B, PRPS1, PES1, NOL6, PEX2, KIAA1549L, VMA21, ARPC1B, MCM6, CASC3, TPD52, RNF44, CA2, RNF11, SREBF1, SARAF,
RAC3, CDC6, TMOD3, PLS3, USP10, YME1L1, CIAPIN1, IQGAP1, CDCA3, TOMM70, GALNT13, WDR62, ATXN2L, CPSF2, NRM, STEAP1B, PSMD2, MCM7, ASCC2, LDHA, PYGB, FLII, CCDC86, PSMC3, ITGA4,
CIZ1, ACTL6A, CENPK, CHEK1, UBE2C, TTK, COPS3, OGFR, SCAMP3, AP2B1, HBS1L, BIRC5, PNMA1, KIF20B, SMARCC2, DEPDC1, STEAP2, TUBA1C, MAP1S, PRKCD, NOC3L, DPYSL3, SSH1, SRPRB, IFRD2,
SRPK1, SRI, UBE2S, ETFA, TELO2, SZRD1, ZDHHC18, TBC1D2B, SLC25A1, EXOSC5, ASCC3, ANKRD52, SEMA6B, RPAP1, MAD1L1, CCNK, EIF6, VAT1, UAP1, NCAPD2, CMPK1, ILF2, MAPK9, POLD1, GSS,
ADK, HIPK2, RPS6KA1, GPI, CTNNA1, THBS1, ANTXR1, CEP20, PXK, HMGB1, RRS1, GDAP1, SLC39A14, DIMT1, TIMM50, RRAGA, EVL, NSF, BUB3, TCP1, EBNA1BP2, RBM14-RBM4, CTDSP2, TYW3, AGK,
TAPBP, CRYBG1, MCM5, CPNE1, CAPNS1, CLASP2, HSP90AA1, WASF2, SLC6A15, POLE, H2AZ1, RFC3, TBCB, LDHB, FHL1, APPL1, SEC24B, UBQLN2, PCIF1, HAUS6, FANCA, XPNPEP1, PCBP1, PRKAB1, RPS6KA3,
POM121C, IMPDH1, CHAF1B, RAB31, ZBTB41, RPIA, ARHGAP11A, MT2A, RFK, CKS1B, CEP85, LDLR, IMPA1, OSBPL1A, SINHCAF, FHL2, TMEM41A, PPP3CA, SETSIP, PLCB3, HJURP, MYBBP1A, PLK4, AP1S2, SERINC3,
G2E3, CENPB, SNRPE, KIF21A, SELENOI, CDC123, MAPK3, KRR1, LRRC59, PPA1, ARFGEF3, AGFG1, NUSAP1, RAD51, MED30, SKIC3, ATP13A1, CCN2, FASN, IPO9, FBXO27, PFKL, LMF2, NUCKS1, CCND3,
ORC6, DNAJB6, UGDH, DR1, MCM2, USP11, RTL8B, MRPS35, TK1, PTPN23, PBK, MICAL1, UCHL5, UBL7, ZDHHC23, ATP6V1G1, MBD3, USB1, ADAM10, MDH1, E2F8, YY1, SMARCA1, FBXO5, SPRY2,
SLC4A8, CCNF, FBXO17, HOXB2, UQCRB, AURKA, AKR1B1, EML2, RABGGTB, PHB1, TMEM158, RTL8A, EED, MDH2, PARPBP, RPA1, TOP2A, PALLD, MCM4, NACC2, KIF18B, HDGFL3, ARHGAP45, TPX2, SORBS3,
NFKB1, VDAC1, EIF4EBP1, RBM14, METAP2, KNL1, SNAPC3, ABCA3, PSMD11, SELENON, RASA1, PFAS, AK4P3, GABARAPL2, ARL6IP6, CNBP, AP1M1, FSD1, GGA2, MICALL1, ATP1A3, HSDL2, SAMD1, PHKA1, LTBP4,
MRPL15, DDX1, CDC50A, CENPA, VPS4B, EIF1AY, SLC29A1, LRRC8C, AASDHPPT, NSMAF, PGD, PKMYT1, ABCF1, NRBF2, DIP2B, CDK1, GPRC5A, PSMD1, ZMPSTE24, WDR35, KIFC1, SLC27A4, CAD, BTBD3, REEP2,
UTP20, DNA2, FSCN1, DPP9, CAPN2, GLS, DNMT1, PCNA, NDUFB10, CENPE, DARS2, TBL3, IGF2, POLR1F, SET, MCM3, THAP4, SLC25A5, DNMBP, RPF2, SNRPB, SLAIN1, RBM24, CCNB2, DSCC1,
MRPL58, MORF4L2, USP14, DLAT, MMS19, UBQLN4, MAK16, CCT7

Set: PMC5828395-supp Gad.303784.117 Supplemental Table S1 RNA-seq.xlsx-shH2AFV Down Genes-id
Study: PMC5828395
